Disease: Dermatomyositis, Childhood Type
Species: Homo sapiens
Database: DisGeNET, all sources
UMLS: C0263666
Class: Disease or Syndrome

Score 0.3 or more (6):
- TNF (tumor necrosis factor)
- IL1A (interleukin 1 alpha)
- IL1B (interleukin 1 beta)
- C2 (complement C2)
- C9 (complement C9)
- HLA-B (major histocompatibility complex, class I, B)

Score 0.1 to 0.3 (1):
HLA-DQA1

Score below 0.1, mostly text-mined (55):
HLA-DRB1, RBM45, IFNA1, IFNA13, MX1, CCL21, THBS1, TLR3, VCAM1, TLR7, IFIH1, ACR, BCL2, BLK, C4A, CASP6, CD68, CRP, HLA-A, HLA-DMA, HLA-DMB, IFIT3, IFNB1, IFNG, IL6,
CXCL8, IL10, CXCL10, IRF7, LGALS9, NCAM1, PF4, PLCL1, PLCG2, S100A8, CCL18, CCL19, SPP1, TRIM21, ABCC8, TLR4, CRISP2, WT1, CDR3, CD83, ISG15, MORC3, IGAN1, SMOC1, MCHR2,
NT5C1A, SPZ1, ABCC11, PRSS55, MIR10A
